GO term: branch elongation involved in ureteric bud branching
Species: Homo sapiens
Database: Gene Ontology annotations
Description: The growth of a branch of the ureteric bud along its axis.
Identifier: GO:0060681
Parent terms: is a branch elongation of an epithelium; part of branching involved in ureteric bud morphogenesis; part of ureteric bud elongation
Aspect: biological process
Evidence codes: IDA direct assay

Genes annotated directly (1):
- FGF1 (fibroblast growth factor 1): involved in, IDA PMID:11731227
